C14orf166
Homo sapiens, miEAA, NPInter mature

microRNAs (42):
hsa-miR-103a-2-5p, hsa-miR-106a-3p, hsa-miR-1251-5p, hsa-miR-126-3p, hsa-miR-129-5p, hsa-miR-138-1-3p, hsa-miR-146a-3p, hsa-miR-146b-3p, hsa-miR-146b-5p, hsa-miR-15b-5p, hsa-miR-16-1-3p, hsa-miR-186-3p, hsa-miR-195-3p, hsa-miR-216b-5p, hsa-miR-218-1-3p, hsa-miR-218-2-3p, hsa-miR-3133, hsa-miR-3148, hsa-miR-323a-3p, hsa-miR-325, hsa-miR-326, hsa-miR-330-3p, hsa-miR-331-3p, hsa-miR-33a-3p, hsa-miR-33b-3p,
hsa-miR-340-3p, hsa-miR-361-3p, hsa-miR-384, hsa-miR-424-5p, hsa-miR-4268, hsa-miR-4305, hsa-miR-4311, hsa-miR-455-3p, hsa-miR-497-3p, hsa-miR-503-3p, hsa-miR-516a-3p, hsa-miR-516b-3p, hsa-miR-517-5p, hsa-miR-562, hsa-miR-584-5p, hsa-miR-876-3p, hsa-miR-921
